response to stilbenoid
Mus musculus, Gene Ontology annotations

Any process that results in a change in state or activity of a cell or an organism (in terms of movement, secretion, enzyme production, gene expression, etc.) as a result of exposure to a stilbenoid. Stilbenoids are secondary products of heartwood formation in trees that can act as phytoalexins. Stilbenoids are hydroxylated derivatives of stilbene. They belong to the family of phenylpropanoids and share most of their biosynthesis pathway with chalcones.

Identifier: GO:0035634
Parent terms: is a response to chemical
Child terms with annotated genes: response to resveratrol (5)
Aspect: biological process
Evidence codes: IEP expression pattern

Genes annotated directly (22):
- Apoa4 (apolipoprotein A-IV): involved in, IEP PMID:17086191
- Cd36 (CD36 molecule): involved in, IEP PMID:17086191
- Cidea (cell death-inducing DNA fragmentation factor, alpha subunit-like effector A): involved in, IEP PMID:17086191
- Cyp2a4 (cytochrome P450, family 2, subfamily a, polypeptide 4): involved in, IEP PMID:17086191
- Cyp2a5 (cytochrome P450, family 2, subfamily a, polypeptide 5): involved in, IEP PMID:17086191
- Cyp2b9 (cytochrome P450, family 2, subfamily b, polypeptide 9): involved in, IEP PMID:17086191
- Fgl1 (fibrinogen-like protein 1): involved in, IEP PMID:17086191
- Gsta1 (glutathione S-transferase, alpha 1 (Ya)): involved in, IEP PMID:17086191
- Gsta2 (glutathione S-transferase, alpha 2 (Yc2)): involved in, IEP PMID:17086191
- Hba-a1 (hemoglobin alpha, adult chain 1): involved in, IEP PMID:17086191
- Hsd3b4 (hydroxy-delta-5-steroid dehydrogenase, 3 beta- and steroid delta-isomerase 4): involved in, IEP PMID:17086191
- Hsd3b5 (hydroxy-delta-5-steroid dehydrogenase, 3 beta- and steroid delta-isomerase 5): involved in, IEP PMID:17086191
- Idi1 (isopentenyl-diphosphate delta isomerase): involved in, IEP PMID:17086191
- Ifit3 (interferon-induced protein with tetratricopeptide repeats 3): involved in, IEP PMID:17086191
- Ly6d (lymphocyte antigen 6 family member D): involved in, IEP PMID:17086191
- Mup1 (major urinary protein 1): involved in, IEP PMID:17086191
- Mup3 (major urinary protein 3): involved in, IEP PMID:17086191
- Saa2 (serum amyloid A 2): involved in, IEP PMID:17086191
- Saa3 (serum amyloid A 3): involved in, IEP PMID:17086191
- Slc22a7 (solute carrier family 22 (organic anion transporter), member 7): involved in, IEP PMID:17086191
- Slco1a1 (solute carrier organic anion transporter family, member 1a1): involved in, IEP PMID:17086191
- Usp18 (ubiquitin specific peptidase 18): involved in, IEP PMID:17086191

Further genes annotated to more specific terms (5):
G6pc1, Hspd1, Kcnj11, Kcnj8, Sirt1
